Organism: Schizosaccharomyces pombe
Source: PomBase single-locus phenotype annotations

Genes whose perturbation gives this phenotype (5):
- apq12 (nuclear membrane organization protein Apq12): apq12delta (deletion, microscopy) PMID:32502403
- klp6 (kinesin-8 family plus-end directed microtubule motor Klp6): klp6delta (deletion, microscopy) PMID:27146110
- ptp4 (phosphatidate cytidylyltransferase Ptp4): ptp4delta (deletion, microscopy) PMID:36695178
- rtn1 (reticulon Rtn1): rtn1delta (deletion, microscopy) PMID:25103238
- skp1 (SCF ubiquitin ligase complex subunit Skp1): skp1-A7 (amino_acid_mutation, Not assayed or wild type, microscopy) PMID:15147872

Further genes annotated to more specific terms (12):
- cdc31 (centrin)
- mto1 (gamma tubulin complex linker Mto1)
- tts1 (tetra-spanning protein 1)
- alp4 (gamma tubulin complex GCP2 subunit Alp4)
- cut11 (spindle pole body docking protein Cut11)
- mis12 (MIS12/MIND complex Mis12)
- les1 (nuclear bridge Ish domain protein Les1)
- pkl1 (kinesin-14 family minus-end directed microtubule motor Pkl1)
- msd1 (microtubule-anchoring factor Msd1)
- alp7 (kinetochore-associated protein Alp7)
- mis6 (centromere connector protein mis6)
- cut7 (kinesin-5 family plus-end directed microtubule motor, bimC subfamily Cut7)

Phenotype: abnormal nuclear envelope morphology during mitosis
A physical cellular phenotype observed in the vegetative growth phase of the life cycle in which the size, shape, or structure of all or part of the nuclear envelope is abnormal during mitosis.
Identifier: FYPO:0003779
Synonyms: abnormal nuclear envelope morphology during mitotic nuclear division
Parent terms: is a abnormal nuclear envelope morphology during vegetative growth
Child terms with annotated genes: nuclear envelope protrusion present during mitosis (13); abnormal nuclear envelope morphology at mitotic nuclear bridge (1)
